Organism: Bos taurus
Source: Gene Ontology annotations
Aspect: biological process
Evidence codes: IEA electronic annotation

Genes annotated directly (1):
- PLEK (pleckstrin): involved in, IEA

Further genes annotated to more specific terms (277):
ABCA3, ABL1, ACTR2, ACTR3, ACVRL1, ADCY7, AKAP9, ALOX15, AMBRA1, ANKRD28, ANKRD53, APOA1, ARF6, ARHGAP35, ARHGEF10, ARHGEF10L, ARHGEF15, ARL2, ARPC2, ATG2A, ATP13A2, ATR, AVIL, BAIAP2, BAIAP2L1,
BAIAP2L2, BAK1, BAX, BBC3, BCL2L11, BMP7, BRCC3, BTK, CAPRIN1, CASR, CCDC15, CCDC88A, CCL11, CCL26, CCP110, CD36, CDC42, CDC42EP1, CDC42EP2, CDC42EP4, CDC42EP5, CDH5, CDK5R1, CEP120, CEP135,
CEP295, CHEK2, CHGA, CKAP5, CLEC7A, CLSTN3, CNOT1, CNOT2, CNOT6L, CNTNAP2, COBL, COL16A1, CPAP, CRACD, CROCC, CSF2, CSF3, CUL3, CUX2, CYFIP1, DEF8, DLG5, DOCK11, DRG1, DYNC1H1,
E1BHJ0, EFNA5, EIF4G1, ELAPOR1, EMILIN1, ENTR1, EPHA1, EPHB1, EPHB2, EPS8L2, EPS8L3, ERCC1, EVL, F2RL1, FER, FERMT1, FHOD1, FNBP1L, FNIP1, FNIP2, FUZ, GDF2, GHRL, GIT1, GPM6A,
GRID2, GSK3B, HAS3, HDAC6, HRAS, HRG, HRK, HSPA1A, HYAL1, ICE1, IFT20, IFT88, IL17A, IL1RAP, IL5, IRX3, ISG15, ITGB1BP1, KCTD10, KCTD17, KDR, LATS1, LATS2, LIMA1, LIMK1,
LOC112445824, LOC786363, LPAR1, LRRC4B, LRSAM1, MAPK15, MARCHF5, MARK4, MAVS, MIEN1, MMP3, MSTN, MYD88, MYO3A, MYO3B, MYOC, NAV3, NCK1, NCKAP1, NCKAP1L, NDEL1, NDRG4, NEK7, NF2, NPHP1,
NPHP4, NRP1, NUP62, OR6A2, PAK1, PALM, PAN2, PAN3, PARK7, PFN1, PFN2, PFN3, PIEZO1, PIK3CA, PIP4K2A, PIP4K2B, PIP4K2C, PLCE1, PLEK2, PLEKHM1, PLK4, POC1B, POPDC1, PPM1E, PPM1F,
PPP1R35, PPP2CA, PRKCA, PRKCE, PRKD1, PSMC6, PTK2B, PTPN22, PTPRJ, PYCARD, RAB3GAP1, RAB3GAP2, RABL3, RAC1, RAC2, RACK1, RAP1B, RAP2A, RAPGEF6, RASIP1, RHOC, RIPOR2, ROCK1, ROCK2, S100A10,
SASS6, SAXO1, SDC1, SDC4, SDCBP, SEMA4A, SEMA4D, SEPTIN7, SEPTIN9, SERPINF2, SFRP1, SKAP1, SLAIN2, SLF1, SLF2, SLITRK1, SLITRK2, SLITRK3, SLITRK4, SLITRK5, SLITRK6, SMAD3, SNCA, SNF8, SNX4,
SNX7, SORBS3, SPAG5, SRPX2, STAM, STIL, STK26, SWAP70, SYK, SYNDIG1, SYNPO, SYNPO2L, TAL1, TAPT1, TEK, TFRC, TGFB1, THY1, TIRAP, TLR4, TLR6, TLR9, TMEM216, TNIK, TOGARAM1,
TPPP, TPPP2, TPPP3, TPR, TRABD2B, TRIM32, TRIM65, TSLIG3A, TWF2, UBAP2L, USP16, USP50, VASP, VCP, VEGFA, VIL1, VPS4A, VPS4B, VSTM5, WASF2, WDR45, WNT1, WNT4, WRAP73, ZDHHC1,
ZDHHC5, ZMYND10

GO term: positive regulation of cellular component biogenesis
Any process that activates or increases the frequency, rate or extent of cellular component biogenesis, a process that results in the biosynthesis of constituent macromolecules, assembly, and arrangement of constituent parts of a cellular component.
Identifier: GO:0044089
Parent terms: is a regulation of cellular component biogenesis; is a positive regulation of cellular process
Regulates: positively regulates cellular component biogenesis
Child terms with annotated genes: positive regulation of protein-containing complex assembly (100); positive regulation of heterochromatin formation (1); positive regulation of actin filament bundle assembly (36); positive regulation of ribosome biogenesis (1); positive regulation of plasma membrane bounded cell projection assembly (66); positive regulation of hyaluranon cable assembly (3); positive regulation of extracellular matrix assembly (4); positive regulation of cell junction assembly (47); positive regulation of organelle assembly (58); positive regulation of exosomal secretion (9); positive regulation of t-circle formation (1); positive regulation of dense core granule biogenesis (2)
